HIV - Human immunodeficiency virus infection_T lymphocyte_GSE2504
Homo sapiens, Harmonizome dataset GEO Signatures of Differentially Expressed Genes for Diseases

Study: GSE2504
Link: http://www.ncbi.nlm.nih.gov/geo/query/acc.cgi?acc=GSE2504
Set type: disease perturbation
Association: gene-disease associations by differential expression of gene following disease perturbation
Measurement: gene expression by microarray

Increased expression (300):
ACLY, MRPL17, ASNS, UFD1, NOLC1, ADA, LSM7, MRPL34, SRRM1, CPSF6, ZNF266, ULK1, TSG101, CARS1, LUC7L2, PDHB, CKS1B, POLR2J, FDFT1, SEPTIN6, PRAME, FANCI, DCTN5, PEX12, BID,
IDI1, PRKAB1, TRAPPC3, EIF3G, CD59, PRIM1, SATB1, TXNDC5, NSDHL, GPR63, SLC7A11, CD63, PIGP, NCAPG, PSMD1, NSA2, COMMD3, OSBPL3, DDX27, ITGAE, RAP1GDS1, NBR1, TFDP2, PSMD14, HINT1,
NUP155, SCD, ANKRD49, NDUFS1, KLHDC2, UQCRH, ZNHIT3, MFAP1, MLH1, APEX1, PIH1D1, GTF2E1, SINHCAF, FAF1, ID1, PEF1, GNL2, SCAMP3, RPL19, STARD3, EIF3D, ARHGEF7, PSME2, CTNNBL1, COMMD9,
ME2, UST, TRIM21, SYNJ2, CENPE, LAIR1, CDK5RAP3, TIMM44, LCP1, BUD23, SLA, SLC52A1, C4orf46, SLC25A3, ZBTB48, PRR3, ZDHHC4, TBCE, GABPB1, TWNK, VPS72, ZNF32, ATIC, GOT1, CSE1L,
CENPA, NUP107, EIF4H, INPP4A, PRPF40A, CYBRD1, RIC8A, TTF1, SSBP2, FAU, EIF3A, STC2, MRPS31, SCCPDH, WDR37, GTF3C3, PPP2R5E, SQLE, PARN, HMGCR, PPAN, MAP4, PRMT7, SLC27A2, WBP1L,
TALDO1, KPNA3, BRD2, NIPSNAP1, FOXK2, VGLL4, MRPL16, BNIP1, CLPP, AK2, EIF6, IDH3B, SSR2, LPIN1, UBE2M, PPP1R8, UQCRFS1, SAE1, UBE2Q1, ARCN1, NFIL3, ASS1, AGPS, INSIG1, ATF3,
RABAC1, FDPS, TXNL1, CHST6, ACP1, DCTN3, FTH1, GPATCH1, HADH, AKR1A1, RFX5, CUL1, STX16, FKBP3, PAAF1, SLC39A6, GTF3A, RBM14, PTCD3, PPP1CC, MAD2L1BP, WDR73, NCAPH, MRPL46, LSM3,
ARIH1, XRCC5, DARS1, PCK2, SPECC1L, ASPM, RCOR1, PHKA2, PTPN7, PIGF, SLC3A2, TTC19, IMP3, OAZ1, TUG1, CIRBP, SULT1A1, DHCR7, CYFIP2, PITPNA, CENPN, BNIP3L, NCBP2, MRPL39, OXSR1,
MRM3, PFDN2, COX17, NME2, SEC61G, RNF34, XPOT, ZNF593, DDX23, TMEM248, SPOUT1, ARFGEF1, SON, EIF2B4, TMX2, DUSP3, RAB8A, TRIM44, DYNC1I2, NDUFA13, ARHGAP15, PPP2R3C, GRB2, ACADVL, SNW1,
FNTA, TBL3, LCMT1, BECN1, CST7, INTS12, RAB33A, ING3, GGNBP2, NBPF10, HDAC1, SELENOF, ASH2L, PELI2, HARS2, C21orf91, SNHG32, NDN, CEBPB, RUVBL2, RNF139, RPS6KB1, GDE1, SEPTIN8, TRIP12,
CCNI, ALDH18A1, NIT2, PHYHIP, RANGRF, HMGCS1, GMDS, DHX16, ORC4, HAX1, ZNHIT6, TGIF2, RTN3, USP47, MRPS15, PWP1, BEX1, TRAPPC8, ABHD8, MBTPS1, SLC37A1, TRIB3, CAMLG, NUP85, NUTF2,
NOC3L, DNM1L, MED17, AKR1B1, CDYL, SETD4, NUP88, CIAO2B, SLC9A1, DNAJB1, POLR2D, ATP1A1, H3-3B, SOBP, ZNF84, DEXI, ORC3, ARF3, MRPS22, TSHR, KPNB1, DNTTIP2, CPSF4, NDUFA6, GMFB

Decreased expression (300):
CDC14B KRTAP5-8 MT1X SELENOW DCN CYTH4 CYB5A ST8SIA2 AR MKRN1 CYP46A1 ENDOD1 RPL35P8 ITPKC RUSC1 WWP1 DLEC1 USP18 MPC1 TMEM50A MPP1 MPL GINS4 ZNF507 MYL4
EMC2 NUDT15 GLA TLL2 PSG4 LRBA NEUROG1 B4GALT5 TCN2 CEACAM3 THG1L MMRN2 LYSET RCN2 ABI1 PRB3 GIMAP5 FKRP SLC4A3 PTPRE TPMT USP14 TNFSF10 ADGRL4 MATN1
CD70 SIX2 ACTG1 RPS17 TMEM183A IRF8 NT5DC3 PTK7 MPP2 AKR7A3 ZNF606 DLK2 EXPH5 PACSIN2 PLEK2 ZNF536 TRAV8-3 GCLC NAT8B TWF2 CCDC9 GVINP1 TJP1 ARHGAP10 PHF7
NPPA FEM1C PMS2P3 BBS1 MYO3A RAB11FIP2 RAB40B CBX3 HOXC11 HSP90AA1 LMBR1L ABCC5 GLO1 ACTC1 NAA60 CREB3L2 ZFY AMHR2 KCNC3 ECT2 RNF216 HAO2 UBB PRSS55 KLF2
HSPB3 PLCB3 ACP2 IGHG3 GTF3C2 ZNF318 CASZ1 FLRT3 TEX10 MRC2 COX6A2 KHDC4 SYPL1 GAS6 PFKFB4 POLR3B PNO1 ARHGAP4 OPRL1 APBB1 UPK3A OLFML1 NACA4P SATL1 IFNA21
TNFSF12 CTSD ZNF512B LYPD3 ADCY2 CRLF3 SCO2 LILRB3 PHLDA3 CD33 MFNG PENK NSUN5 RPS23 FCHO2 RMND1 RFC3 ISOC2 CHRNA2 CD58 CTBP2 WFDC8 CSRNP3 EFNB3 TMEM220
ACTG2 DHRS1 EPHA1 CNPY2 IGLV6-57 CD53 PYGL NDUFA9 SNRPB2 SYNGR1 POLR1G ZNF480 AP1B1 SLC44A5 APOBEC3F MAN2B2 SLC22A5 TGS1 PPP2CA OPA1 GPATCH8 ADORA1 XPA ALS2CL COL11A2
NTSR2 SLC24A1 FMO4 GGT1 AP1S1 SSX2 TATDN2 SMARCE1 RTRAF ISOC1 RASSF7 ETS2 SEPTIN2 CFLAR ZDHHC3 DAG1 CALHM2 KLF5 ZNF576 BTBD3 MPZL1 CAND2 SNX3 SOX15 ASIC4
EIF1B HLA-DRB1 CETN1 PPP1R37 SPHK1 RPS27 BICDL2 ABCE1 TDRD7 KPNA2 MBP KIF3B ARF5 CEP70 NUMB ABO CRCP ZNF107 CDH13 DRD5 MAPK4 DHODH EPM2A CHKB STX2
BMP2K HLA-DPB1 PARPBP AMPH BNC2 TYW2 HBB ENTREP1 ECPAS CEACAM6 MOS SPSB3 THRB SLC6A7 SFXN1 RPS20 STK39 ERVH-6 ADK OASL RPL3 KIF20A SRP9 DRD2 AFDN
ANXA2 P4HTM ZNF586 CHCHD7 DTX2P1-UPK3BP1-PMS2P11 TAP1 CDH16 TMEM14B ZFTA MTF1 KLHL18 PCBP3 PPP3R1 OMP CPZ ETV7 MT1F TP73 MAL ENDOU TCEAL1 PXDN CIB2 OTOR DENND2A
AQP2 ZMYND8 SEC14L5 KIR2DL4 ROR1 GPX3 NRIP3 NECTIN3 TTYH1 MYO16 CNTFR ATP5MG COL14A1 ASIC3 SLC19A3 CD1D KCNMB1 CHCHD3 DUSP13B HHEX PPP3CC SPPL2B H2BC21 METAP1 ADARB1
